Organism: Candida albicans SC5314
Source: Gene Ontology annotations
Aspect: molecular function
Evidence codes: IBA biological aspect of ancestor; IEA electronic annotation; IGI genetic interaction

Genes annotated directly (5):
- CAALFM_C701150WA (uncharacterized protein): enables, IEA
- CDG1 (Cdg1p): enables, IBA
- ISU1 (iron-binding protein): enables, IBA
- TRR1 (thioredoxin-disulfide reductase): enables, IGI with SGD:S000002761 PMID:20949076
- YFH1 (ferroxidase): enables, IBA

GO term: ferrous iron binding
Binding to a ferrous iron ion, Fe(II).
Identifier: GO:0008198
Parent terms: is a iron ion binding
